Relations of Saccharomyces cerevisiae LTV1 in curated interaction databases, through Pathway Commons

LTV1 interacts with BMS1 (IntAct) [PMID 16429126]; BUD23 (BioGRID) [PMID 23604635]; CCR4 (BioGRID) [PMID 29158339]; EMG1 (IntAct) [PMID 16429126]; ESF1 (IntAct) [PMID 16429126]; GBP2 (IntAct) [PMID 16429126]; IMP3 (IntAct) [PMID 16429126]; IMP4 (IntAct) [PMID 16429126]; KRI1 (IntAct) [PMID 16429126]; KRR1 (IntAct) [PMID 16429126]; NOB1 (IntAct/BioGRID) [PMID 12628929, 16429126, 21283762, 22770215, 25294836, 29155690]; NOC4 (IntAct) [PMID 16429126]; NOP14 (IntAct) [PMID 16429126]; NOP56 (IntAct) [PMID 16429126]; NOP58 (IntAct) [PMID 16429126]; PNO1 (IntAct/BioGRID) [PMID 16429126, 22770215, 25294836, 29155690]; PWP2 (IntAct) [PMID 16429126]; RCL1 (IntAct) [PMID 16429126]; RPL27A (IntAct) [PMID 16429126]; RPL3 (IntAct) [PMID 15611164]; RPL30 (IntAct) [PMID 16429126]; RPL35A (IntAct) [PMID 16429126]; RPL36A (IntAct) [PMID 16429126]; RPS13 (IntAct/BioGRID) [PMID 16429126, 29155690]; RPS15 (BioGRID) [PMID 21283762].
LTV1 interacts with RPS17A (IntAct) [PMID 16429126]; RPS17B (IntAct) [PMID 16429126]; RPS2 (IntAct/BioGRID) [PMID 15611164, 25213169, 29155690]; RPS20 (BioGRID) [PMID 26831757]; RPS27A (BioGRID) [PMID 29155690]; RPS3 (IntAct/BioGRID) [PMID 11283351, 16429126, 16738661, 16888326, 25213169, 26831757]; RPS5 (IntAct) [PMID 16429126]; RRP12 (IntAct/BioGRID) [PMID 16429126, 25474739]; RRP9 (IntAct) [PMID 16429126]; TIF1 (IntAct) [PMID 16429126]; TSR1 (IntAct/BioGRID) [PMID 11805826, 16429126, 22770215, 25474739, 29155690]; UTP15 (IntAct) [PMID 16429126]; UTP18 (IntAct) [PMID 16429126]; UTP20 (IntAct) [PMID 16429126]; UTP4 (IntAct) [PMID 16429126]; UTP6 (IntAct) [PMID 16429126].